Organism: Homo sapiens
Source: Harmonizome dataset HMDB Metabolites of Enzymes
Set type: metabolite
Association: protein-metabolite associations by manual literature curation
Measurement: association by literature curation

Genes (18):
- GUSB (glucuronidase beta)
- UGT1A1 (UDP glucuronosyltransferase family 1 member A1)
- UGT1A10 (UDP glucuronosyltransferase family 1 member A10)
- UGT1A3 (UDP glucuronosyltransferase family 1 member A3)
- UGT1A4 (UDP glucuronosyltransferase family 1 member A4)
- UGT1A5 (UDP glucuronosyltransferase family 1 member A5)
- UGT1A6 (UDP glucuronosyltransferase family 1 member A6)
- UGT1A7 (UDP glucuronosyltransferase family 1 member A7)
- UGT1A8 (UDP glucuronosyltransferase family 1 member A8)
- UGT1A9 (UDP glucuronosyltransferase family 1 member A9)
- UGT2A1 (UDP glucuronosyltransferase family 2 member A1 complex locus)
- UGT2A3 (UDP glucuronosyltransferase family 2 member A3)
- UGT2B11 (UDP glucuronosyltransferase family 2 member B11)
- UGT2B15 (UDP glucuronosyltransferase family 2 member B15)
- UGT2B17 (UDP glucuronosyltransferase family 2 member B17)
- UGT2B28 (UDP glucuronosyltransferase family 2 member B28)
- UGT2B4 (UDP glucuronosyltransferase family 2 member B4)
- UGT2B7 (UDP glucuronosyltransferase family 2 member B7)

Set: Inodxyl glucuronide
Link: http://www.hmdb.ca/metabolites/HMDB10319
